Organism: Mus musculus
Source: TFLink, small- and large-scale evidence

Targets (4):
Arx, Hes1, Nkx2-2, Nkx6-1

Transcription factor: Tle2 (transducin-like enhancer of split 2)
